Organism: Homo sapiens
Source: GeneSigDB
Tissue: Breast
Study organism: Human
Platform: Custom cDNA Array
Source paper: PMID 16322222, Table21

Genes (27):
- CCNB2 (cyclin B2)
- CCND1 (cyclin D1)
- CLEC2B (C-type lectin domain family 2 member B)
- COL3A1 (collagen type III alpha 1 chain)
- COL4A1 (collagen type IV alpha 1 chain)
- COL5A2 (collagen type V alpha 2 chain)
- CTSF (cathepsin F)
- CTSH (cathepsin H)
- CTSL (cathepsin L)
- CTSV (cathepsin V)
- DUSP6 (dual specificity phosphatase 6)
- IGFBP5 (insulin like growth factor binding protein 5)
- ITGA10 (integrin subunit alpha 10)
- ITGA6 (integrin subunit alpha 6)
- ITPR3 (inositol 1,4,5-trisphosphate receptor type 3)
- KRT18 (keratin 18)
- KRT19 (keratin 19)
- MAP2K1 (mitogen-activated protein kinase kinase 1)
- MAP3K10 (mitogen-activated protein kinase kinase kinase 10)
- MGST1 (microsomal glutathione S-transferase 1)
- MUC1 (mucin 1, cell surface associated)
- MUC5AC (mucin 5AC, oligomeric mucus/gel-forming)
- PLEK2 (pleckstrin 2)
- PRKCZ (protein kinase C zeta)
- PRSS1 (serine protease 1)
- PRSS3 (serine protease 3)
- RB1 (RB transcriptional corepressor 1)

Signature: Breast_Mazurek05_28genes
Table 2. Partial list of differentially expressed genes in BT549gal 25A but not BT549SE51
